Organism: Danio rerio
Source: FishEnrichr
Each entry lists genes annotated to a Gene Ontology biological process.

regulation of isoprenoid metabolic process (GO:0019747): hmx4, kdm1a, lef1, apc, rcor1, tle3a
regulation of vitamin metabolic process (GO:0030656): hmx4, kdm1a, lef1, apc, rcor1, tle3a
regulation of hormone metabolic process (GO:0032350): hmx4, kdm1a, lef1, apc, rcor1, stub1, tle3a
one-carbon compound transport (GO:0019755): cahz, ca2, aqp1a, rhag, slc14a2
contractile actin filament bundle assembly (GO:0030038): sdc4, gna13a, gna12a, gna13b, arhgef11, rhoab
positive regulation of microtubule polymerization or depolymerization (GO:0031112): cdkn1bb, spast, clip1a, cyp11a1.1, cdkn1ba
hypotonic response (GO:0006971): cahz, ca2, slc9a2, slc31a1, trpv4, trpv6
determination of left/right asymmetry in nervous system (GO:0035545): tcf7l2, lft1, tbxta, spaw, acvr1l, pitx2, dand5
regulation of cell cycle G1/S phase transition (GO:1902806): pla2g4ab, pagr1, pla2g4aa, psme1, psme2, psme3
spcs2: rpl7a, spcs3, rps23, nipbla, nipblb, rpl10a, mrpl24, ntaq1
positive regulation of blood vessel endothelial cell migration (GO:0043536): zap70, syk, nrp1a, mt2, cdc42
positive regulation of homeostatic process (GO:0032846): rfx6, gcga, gcgb, spp1, ddx46, lpar3, pkd2
regulation of sequestering of calcium ion (GO:0051282): casq1b, casq2, casq1a, pkd2, bcl2l10
auditory receptor cell morphogenesis (GO:0002093): pdzd7b, pacsin1b, cdh2, whrnb, foxj1b, cobl, whrna, pdzd7a
purine ribonucleoside triphosphate biosynthetic process (GO:0009206): impdh2, nme2b, impdh1b, dlst, impdh1a
guanosine-containing compound biosynthetic process (GO:1901070): impdh2, nme2b, impdh1b, gmps, impdh1a
positive regulation of response to external stimulus (GO:0032103): lrsam1, clcf1, cntf, cntfr, m17, tncb, il6st
positive regulation of neuron projection regeneration (GO:0070572): clcf1, cntf, cntfr, m17, tncb, il6st
positive regulation of response to wounding (GO:1903036): clcf1, cntf, cntfr, m17, lgals2a, tncb, il6st
or137-7: or90e2
mRNA cleavage involved in mRNA processing (GO:0098787): nudt21, cpsf6, fip1l1b, cpsf4, cpsf3, cstf2, tut1, fip1l1a
negative regulation of nuclear division (GO:0051784): mcl1b, fbxo5, fbxo43, wnt4b, mcl1a
regulation of activin receptor signaling pathway (GO:0032925): aplnrb, fscn1a, osr1, aplnra, dand5
vesicle-mediated transport between endosomal compartments (GO:0098927): hook1, wdr91, wdr81, becn1, aktip, fhip1b, ankrd27, rilp
regulation of centrosome cycle (GO:0046605): cep131, fbxw5, cetn4, cetn2, npm1a, npm1b, chordc1b
olfactory nerve morphogenesis (GO:0021627): fgfr1a, st8sia6, lrrn1, homer2, si:ch211-170a17.1, dlx5a
negative regulation of organelle assembly (GO:1902116): phf23b, phf23a, saxo6, kat2b, smcr8b
cell differentiation involved in pronephros development (GO:0039014): prkcz, irx3b, prkci, etv4, osr1, etv5a
nephron tubule epithelial cell differentiation (GO:0072160): prkcz, irx3b, prkci, etv4, osr1, etv5a
ganglion development (GO:0061548): fgf5, ascl1a, phox2bb, foxi1, adgra2, reck
respiratory tube development (GO:0030323): tcf21, slc23a1, loxl3b, loxl3a, bag6l
neural crest cell fate commitment (GO:0014034): cnbpa, tfap2a, fmr1, kat6a, tfap2c
stem cell fate specification (GO:0048866): cnbpa, tfap2a, fmr1, kat6a, tfap2c
central nervous system segmentation (GO:0035283): wnt1, wnt8a, tcf7l1b, rps19, rfng, pou5f3
cell junction maintenance (GO:0034331): prkci, yes1, prnpb, fyna, cdh1, pkp2
RNA splicing, via endonucleolytic cleavage and ligation (GO:0000394): rtcb, tslig1, clp1, rtraf, dhx8
specification of animal organ identity (GO:0010092): mespaa, lft2, fn1a, fn1b, aldh1a2, bmp2b
regulation of lymphocyte differentiation (GO:0045619): ndrg1b, cisha, irf7, ddx46, mettl3, fam49a
regulation of neuron migration (GO:2001222): gata3, shtn1, nsmfb, srgap2, mdga2a
septum transversum development (GO:0003343): bmp4, tbx5a, hand2, acvr1l, pbx4, sox9b

Collection: GO Biological Process 2018
